Organism: Homo sapiens
Source: miEAA, TransmiR Transcription factors precursor

microRNAs (8):
- hsa-let-7i
- hsa-let-7g
- hsa-let-7c
- hsa-let-7a-5p
- hsa-let-7e
- hsa-let-7d
- hsa-let-7f-5p
- hsa-let-7b

microRNA set: LIN28B
